Organism: Homo sapiens
Source: miEAA, miRWalk GO mature

microRNAs (9):
- hsa-miR-10a-5p
- hsa-miR-10b-5p
- hsa-miR-125a-3p
- hsa-miR-192-5p
- hsa-miR-215-5p
- hsa-miR-26b-5p
- hsa-miR-335-5p
- hsa-miR-877-3p
- hsa-miR-98-5p

microRNA set: GO0034259 negative regulation of rho gtpase activity
